Organism: Bos taurus
Source: Gene Ontology annotations
Aspect: biological process
Evidence codes: IEA electronic annotation; ISS sequence or structural similarity

Genes annotated directly (3):
- IRAK3 (interleukin 1 receptor associated kinase 3): involved in, IEA
- TGFB1 (transforming growth factor beta 1): involved in, IEA; ISS
- TGFB2 (transforming growth factor beta 2): involved in, ISS

GO term: negative regulation of macrophage cytokine production
Any process that decreases the rate, frequency or extent of macrophage cytokine production. Macrophage cytokine production is the appearance of a chemokine due to biosynthesis or secretion following a cellular stimulus, resulting in an increase in its intracellular or extracellular levels.
Identifier: GO:0010936
Parent terms: is a negative regulation of cytokine production involved in immune response; is a regulation of macrophage cytokine production
Regulates: negatively regulates macrophage cytokine production
